Organism: Candida tropicalis MYA-3404
Source: Gene Ontology annotations
Aspect: molecular function
Evidence codes: IEA electronic annotation

Genes annotated directly (1):
- TSR1 (Tsr1p): enables, IEA

Further genes annotated to more specific terms (6):
- ANB1 (translation elongation factor eIF-5A)
- CTRG_03113 (translation initiation factor 6)
- CTRG_05632 (signal recognition particle subunit)
- CTRG_06245 (eukaryotic translation initiation factor 5A)
- SNL1 (Snl1p)
- SRP101 (Signal recognition particle receptor subunit alpha)

GO term: ribonucleoprotein complex binding
Binding to a complex of RNA and protein.
Identifier: GO:0043021
Synonyms: protein-RNA complex binding; ribonucleoprotein binding; RNP binding
Parent terms: is a protein-containing complex binding
Child terms with annotated genes: signal recognition particle binding (2); ribosome binding (4)
